Organism: Vibrio natriegens ATCC 14048
Source: iModulonDB, dataset precise104
Method: independent component analysis of an RNA expression compendium
Expression variance explained: 1.21%

Member genes:
- rsmE (PN96_RS00880): 16S rRNA (uracil(1498)-N(3))-methyltransferase [Translation, ribosomal structure and biogenesis]
- ribA (PN96_RS04140): GTP cyclohydrolase II [Nucleotide transport and metabolism]
- PN96_RS05195: LLM class flavin-dependent oxidoreductase [Energy production and conversion]
- PN96_RS06155: TerB family tellurite resistance protein [Function unknown]
- PN96_RS08705: DUF1887 family protein [Function unknown]
- htpG (PN96_RS09520): molecular chaperone HtpG [Post-translational modification, protein turnover, and chaperones]
- PN96_RS09590: co-chaperone YbbN [Post-translational modification, protein turnover, and chaperones]
- dnaJ (PN96_RS10375): molecular chaperone DnaJ [Post-translational modification, protein turnover, and chaperones]
- dnaK (PN96_RS10380): molecular chaperone DnaK [Post-translational modification, protein turnover, and chaperones]
- grpE (PN96_RS10390): nucleotide exchange factor GrpE [Post-translational modification, protein turnover, and chaperones]
- clpB (PN96_RS10900): ATP-dependent chaperone ClpB [Post-translational modification, protein turnover, and chaperones]
- hslV (PN96_RS12195): ATP-dependent protease subunit HslV [Post-translational modification, protein turnover, and chaperones]
- hslU (PN96_RS12200): HslU--HslV peptidase ATPase subunit [Post-translational modification, protein turnover, and chaperones]
- PN96_RS12785: RNA-binding transcriptional accessory protein [Transcription]
- gorA (PN96_RS13220): glutathione-disulfide reductase [Energy production and conversion]
- PN96_RS13475: Hsp20 family protein [Post-translational modification, protein turnover, and chaperones]
- PN96_RS14520: co-chaperone GroES [Post-translational modification, protein turnover, and chaperones]
- groL (PN96_RS14525): chaperonin GroEL [Post-translational modification, protein turnover, and chaperones]
- secB (PN96_RS14625): protein-export chaperone SecB [Intracellular trafficking, secretion, and vesicular transport]
- yghU (PN96_RS18000): glutathione-dependent disulfide-bond oxidoreductase [Post-translational modification, protein turnover, and chaperones]
- PN96_RS22840: DNA starvation/stationary phase protection protein [Inorganic ion transport and metabolism]

iModulon: Chaperone iModulon
Function: Chaperone protiens
Category: Translation
